# BIOCARTA_AGPCR_PATHWAY

Organism: Rattus norvegicus
Source: MSigDB C2, Enrichment Map gene sets
Note: members projected from human orthologs

Genes (8):
Arrb1, Grk4, Prkacb, Prkar1b, Prkar2a, Prkar2b, Prkca, Prkcb
